Disease: complex cortical dysplasia with other brain malformations 12
Species: Homo sapiens
Database: Alliance of Genome Resources disease annotations
Description: A complex cortical dysplasia with other brain malformations characterized by severe to profound neurodevelopmental delay with absent speech, central hypotonia, peripheral spasticity, cortical visual impairment, and dysmorphic craniofacial features that has material basis in homozygous or compound heterozygous mutations in the CAMSAP1 gene on chromosome 9q34.
Identifier: DOID:0061141
Synonyms: CAMSAP1-RELATED NEURONAL MIGRATION DISORDER; CDCBM12; CORTICAL DYSPLASIA, COMPLEX, WITH OTHER BRAIN MALFORMATIONS 12
Parent terms: is a autosomal recessive disease; is a complex cortical dysplasia with other brain malformations
Evidence codes: IAGP association of genotype and phenotype

Associated genes (1):
- CAMSAP1 (calmodulin regulated spectrin associated protein 1): implicated, IAGP
